kidney epithelium development
Rattus norvegicus, Gene Ontology annotations

The process whose specific outcome is the progression of an epithelium in the kidney over time, from its formation to the mature structure. An epithelium is a tissue that covers the internal or external surfaces of an anatomical structure.

Identifier: GO:0072073
Parent terms: is a epithelium development; part of kidney development
Child terms with annotated genes: nephron epithelium development (128); renal vesicle development (14); mesonephric epithelium development (104); nephric duct development (17); metanephric epithelium development (31)
Aspect: biological process
Evidence codes: IEA electronic annotation; ISO sequence orthology; ISS sequence or structural similarity

Genes annotated directly (3):
- Kank2 (KN motif and ankyrin repeat domains 2): involved in, ISS; IEA; ISO
- Pax8 (paired box 8): involved in, IEA; ISO
- Sall1 (spalt-like transcription factor 1): involved in, ISO

Further genes annotated to more specific terms (161):
Abcc2, Acat1, Adamts16, Agt, Ampd2, Anpep, Aqp1, Aqp11, Arg2, Asxl1, Basp1, Bcl2, Bdnf, Bmp2, Bmp4, Bmp7, Bmper, Calb1, Cat, Cd24, Cd2ap, Cd34, Cd44, Cer1, Cited1,
Commd5, Crlf1, Ctnnb1, Ctnnbip1, Ctns, Cxcr2, Dchs1, Dchs2, Dlg1, Dll1, Dspp, Edn1, Ednra, Efnb2, Epcam, Epha4, Epha7, Ext1, Eya1, Fat4, Fgf1, Fgf2, Fgf8, Fgfr1, Fgfr2,
Fmn1, Foxc1, Foxc2, Foxd1, Foxj1, Gata3, Gdf11, Gdnf, Gli3, Gpc3, Greb1l, Grem1, Gzf1, Hes1, Hes5, Hey1, Heyl, Hnf1b, Hoxa11, Hoxd11, Hs2st1, Hs3st3a1, Hs3st3b1, Ilk, Irx1,
Irx2, Irx3, Jag1, Kif26b, Klf15, Klhl3, Lama5, Lamb2, Lgr4, Lhx1, Lrp2, Lzts2, Magi2, Mef2c, Mir216a, Mir216b, Mir217, Mtss1, Myc, Myo1e, Nog, Notch1, Notch2, Nphs2, Npnt,
Osr1, Pax2, Pbx1, Pdgfb, Pecam1, Pgf, Pkd1, Podxl, Pou3f3, Prom1, Pspn, Ptch1, Ptpro, Rara, Rarb, Ret, Robo2, Sdc1, Sdc4, Sfrp1, Shh, Sim1, Six1, Six2, Slc15a1,
Slc15a2, Slc22a1, Slc22a6, Slc2a5, Slc4a4, Slit2, Smad1, Smad2, Smad3, Smad4, Smad5, Smad6, Smad7, Smad9, Smo, Sox8, Sox9, Spry1, Tacstd2, Tcf21, Tfap2b, Tgfb1, Timeless, Tmem59l, Tsc2,
Tshz3, Umod, Vcan, Wnk4, Wnt1, Wnt11, Wnt4, Wnt6, Wnt7b, Wnt9b, Wt1
